MYBL1-21750041-SPERMATOCYTES-MOUSE
Mus musculus (genes given as human orthologs), Harmonizome dataset ChEA Transcription Factor Binding Site Profiles

Study: PMID:21750041
Set type: transcription factor binding site profile
Association: gene-transcription factor binding site profile associations from low-throughput or high-throughput transcription factor functional studies
Measurement: association by data aggregation

Genes (140):
- UBB (ubiquitin B)
- AURKA (aurora kinase A)
- TXNDC12 (thioredoxin domain containing 12)
- DVL2 (dishevelled segment polarity protein 2)
- ADO (2-aminoethanethiol dioxygenase)
- CEP85 (centrosomal protein 85)
- TMEM143 (transmembrane protein 143)
- FBP1 (fructose-bisphosphatase 1)
- SUPT6H (SPT6 homolog, histone chaperone and transcription elongation factor)
- KIF20A (kinesin family member 20A)
- MED6 (mediator complex subunit 6)
- UBE2S (ubiquitin conjugating enzyme E2 S)
- CCNB3 (cyclin B3)
- NUBP2 (NUBP iron-sulfur cluster assembly factor 2, cytosolic)
- CSHL1 (chorionic somatomammotropin hormone like 1)
- SCPEP1 (serine carboxypeptidase 1)
- UBR7 (ubiquitin protein ligase E3 component n-recognin 7)
- RAB8A (RAB8A, member RAS oncogene family)
- USP5 (ubiquitin specific peptidase 5)
- DYNLT2 (dynein light chain Tctex-type 2)
- HNRNPUL1 (heterogeneous nuclear ribonucleoprotein U like 1)
- PHF23 (PHD finger protein 23)
- RFX5 (regulatory factor X5)
- TEX47 (testis expressed 47)
- PIWIL1 (piwi like RNA-mediated gene silencing 1)
- ZFAND3 (zinc finger AN1-type containing 3)
- RADIL (Rap associating with DIL domain)
- ARHGEF39 (Rho guanine nucleotide exchange factor 39)
- ZNF207 (zinc finger protein 207)
- UPF1 (UPF1 RNA helicase and ATPase)
- SDF2 (stromal cell derived factor 2)
- CLIC1 (CLIC family member 1)
- ARHGAP19 (Rho GTPase activating protein 19)
- CALM2 (calmodulin 2)
- LRRC61 (leucine rich repeat containing 61)
- MSH5 (mutS homolog 5)
- GBP6 (guanylate binding protein family member 6)
- KHDRBS1 (KH RNA binding domain containing, signal transduction associated 1)
- TM9SF3 (transmembrane 9 superfamily member 3)
- NOL8 (nucleolar protein 8)
- TAF9 (TATA-box binding protein associated factor 9)
- EXOC8 (exocyst complex component 8)
- COA3 (cytochrome c oxidase assembly factor 3)
- RNF8 (ring finger protein 8)
- KATNAL2 (katanin catalytic subunit A1 like 2)
- YY1 (YY1 transcription factor)
- SIAH1 (siah E3 ubiquitin protein ligase 1)
- SNX1 (sorting nexin 1)
- MOAP1 (modulator of apoptosis 1)
- SUB1 (SUB1 regulator of transcription)
- SLC13A3 (solute carrier family 13 member 3)
- NRBF2 (nuclear receptor binding factor 2)
- ADAM9 (ADAM metallopeptidase domain 9)
- CEP43 (centrosomal protein 43)
- PSPC1 (paraspeckle component 1)
- SKP2 (S-phase kinase associated protein 2)
- ZSCAN2 (zinc finger and SCAN domain containing 2)
- RAD17 (RAD17 checkpoint clamp loader component)
- DKKL1 (dickkopf like acrosomal protein 1)
- CENPP (centromere protein P)
- CNTD1 (cyclin N-terminal domain containing 1)
- GALNT4 (polypeptide N-acetylgalactosaminyltransferase 4)
- POC1B (POC1 centriolar protein B)
- HCCS (holocytochrome c synthase)
- CNTROB (centrobin, centriole duplication and spindle assembly protein)
- EXOSC3 (exosome component 3)
- RASAL3 (RAS protein activator like 3)
- GOLGA7 (golgin A7)
- CATSPERT (catsper channel auxiliary subunit tau)
- PPP1R11 (protein phosphatase 1 regulatory inhibitor subunit 11)
- PABPC1 (poly(A) binding protein cytoplasmic 1)
- PFKP (phosphofructokinase, platelet)
- TRIM59 (tripartite motif containing 59)
- TRAPPC1 (trafficking protein particle complex subunit 1)
- CREBRF (CREB3 regulatory factor)
- DMD (dystrophin)
- FLACC1 (flagellum associated containing coiled-coil domains 1)
- KCNAB3 (potassium voltage-gated channel subfamily A regulatory beta subunit 3)
- ADAM32 (ADAM metallopeptidase domain 32)
- SYCP1 (synaptonemal complex protein 1)
- PLA2G6 (phospholipase A2 group VI)
- RANBP17 (RAN binding protein 17)
- CFAP161 (cilia and flagella associated protein 161)
- CIAO2A (cytosolic iron-sulfur assembly component 2A)
- XPO5 (exportin 5)
- SNRNP70 (small nuclear ribonucleoprotein U1 subunit 70)
- MATR3 (matrin 3)
- CDC20 (cell division cycle 20)
- HSP90AA1 (heat shock protein 90 alpha family class A member 1)
- CLPTM1 (CLPTM1 regulator of GABA type A receptor forward trafficking)
- CGGBP1 (CGG triplet repeat binding protein 1)
- ODF4 (outer dense fiber of sperm tails 4)
- SYNGR4 (synaptogyrin 4)
- KAT7 (lysine acetyltransferase 7)
- HNRNPLL (heterogeneous nuclear ribonucleoprotein L like)
- GBF1 (golgi brefeldin A resistant guanine nucleotide exchange factor 1)
- TBL2 (transducin beta like 2)
- SPSB3 (splA/ryanodine receptor domain and SOCS box containing 3)
- SCOC (short coiled-coil protein)
- PLEKHA3 (pleckstrin homology domain containing A3)
- CEP20 (centrosomal protein 20)
- TEAD2 (TEA domain transcription factor 2)
- CDCA8 (cell division cycle associated 8)
- DNAH8 (dynein axonemal heavy chain 8)
- GZF1 (GDNF inducible zinc finger protein 1)
- CBLL1 (Cbl proto-oncogene like 1)
- KLF9 (KLF transcription factor 9)
- DNAJA3 (DnaJ heat shock protein family (Hsp40) member A3)
- LIN7A (lin-7 cell polarity scaffold A)
- BRD8 (bromodomain containing 8)
- TK2 (thymidine kinase 2)
- CKLF (chemokine like factor)
- PRPF19 (pre-mRNA processing factor 19)
- CDCA3 (cell division cycle associated 3)
- PEF1 (penta-EF-hand domain containing 1)
- PITX3 (paired like homeodomain 3)
- WIZ (WIZ zinc finger)
- SCAI (suppressor of cancer cell invasion)
- NCAPD2 (non-SMC condensin I complex subunit D2)
- ARF4 (ARF GTPase 4)
- NCOA5 (nuclear receptor coactivator 5)
- PARPBP (PARP1 binding protein)
- BTF3L4 (basic transcription factor 3 like 4)
- GOLGA1 (golgin A1)
- FKBP7 (FKBP prolyl isomerase 7)
- ILF3 (interleukin enhancer binding factor 3)
- ACTL9 (actin like 9)
- MUM1
- CORO7 (coronin 7)
- NEK2 (NIMA related kinase 2)
- MAT2A (methionine adenosyltransferase 2A)
- UBE2T (ubiquitin conjugating enzyme E2 T)
- RMI2 (RecQ mediated genome instability 2)
- EPYC (epiphycan)
- POLH (DNA polymerase eta)
- PPM1G (protein phosphatase, Mg2+/Mn2+ dependent 1G)
- AIRIM (AFG2 interacting ribosome maturation factor)
- GYS1 (glycogen synthase 1)
- RALGPS2 (Ral GEF with PH domain and SH3 binding motif 2)
- CIC (capicua transcriptional repressor)
